Set: MP:0000607 abnormal hepatocyte morphology
Species: Mus musculus
Database: Enrichr library MGI Mammalian Phenotype 2017
Set type: genes associated with a phenotype

Genes (101):
- Abcb10 (ATP-binding cassette, sub-family B member 10)
- Abcb11 (ATP-binding cassette, sub-family B member 11)
- Abcb4 (ATP-binding cassette, sub-family B member 4)
- Abcg2 (ATP binding cassette subfamily G member 2 (Junior blood group))
- Abl1 (Abl proto-oncogene 1, non-receptor tyrosine kinase)
- Acad8 (acyl-Coenzyme A dehydrogenase family, member 8)
- Acox1 (acyl-Coenzyme A oxidase 1, palmitoyl)
- Ada (adenosine deaminase)
- Agl (amylo-1,6-glucosidase, 4-alpha-glucanotransferase)
- Ahr (aryl-hydrocarbon receptor)
- Alms1 (ALMS1, centrosome and basal body associated)
- Amfr (autocrine motility factor receptor)
- Arg1 (arginase, liver)
- Arsg (arylsulfatase G)
- Atg5 (autophagy related 5)
- Atp7b (ATPase, copper transporting, beta polypeptide)
- Bin3 (bridging integrator 3)
- Bpnt1 (3'(2'), 5'-bisphosphate nucleotidase 1)
- Brd4 (bromodomain containing 4)
- Cbs (cystathionine beta-synthase)
- Cdkn1b (cyclin dependent kinase inhibitor 1B)
- Cebpa (CCAAT/enhancer binding protein alpha)
- Cftr (CF transmembrane conductance regulator)
- Clca2 (chloride channel accessory 2)
- Cln3 (CLN3 lysosomal/endosomal transmembrane protein, battenin)
- Cp (ceruloplasmin)
- Crh (corticotropin releasing hormone)
- Scp2 (sterol carrier protein 2, liver)
- Cthrc1 (collagen triple helix repeat containing 1)
- Cyp2e1 (cytochrome P450, family 2, subfamily e, polypeptide 1)
- Egfr (epidermal growth factor receptor)
- Entpd5 (ectonucleoside triphosphate diphosphohydrolase 5)
- Ercc1 (excision repair cross-complementing rodent repair deficiency, complementation group 1)
- Ercc5 (excision repair cross-complementing rodent repair deficiency, complementation group 5)
- Esrp2 (epithelial splicing regulatory protein 2)
- Fah (fumarylacetoacetate hydrolase)
- Fasl (Fas ligand)
- Fas (Fas cell surface death receptor)
- Foxm1 (forkhead box M1)
- Glb1 (galactosidase, beta 1)
- Golm1 (golgi membrane protein 1)
- Gpam (glycerol-3-phosphate acyltransferase, mitochondrial)
- Grn (granulin)
- Gsk3b (glycogen synthase kinase 3 beta)
- Gstz1 (glutathione transferase zeta 1 (maleylacetoacetate isomerase))
- Gtf2ird1 (general transcription factor II I repeat domain-containing 1)
- Hadha (hydroxyacyl-CoA dehydrogenase trifunctional multienzyme complex subunit alpha)
- Hexa (hexosaminidase A)
- Hexb (hexosaminidase B)
- Hgsnat (heparan-alpha-glucosaminide N-acetyltransferase)
- Hhex (hematopoietically expressed homeobox)
- Hjv (hemojuvelin BMP co-receptor)
- Hmgcl (3-hydroxy-3-methylglutaryl-Coenzyme A lyase)
- Hnf1a (HNF1 homeobox A)
- Hr (Hr, lysine demethylase and nuclear receptor corepressor)
- Ikbkb (inhibitor of kappaB kinase beta)
- Iqgap2 (IQ motif containing GTPase activating protein 2)
- Jak1 (Janus kinase 1)
- Kmt2b (lysine (K)-specific methyltransferase 2B)
- Krt8 (keratin 8)
- Lgals3 (lectin, galactose binding, soluble 3)
- Lif (leukemia inhibitory factor)
- Lipa (lipase A, lysosomal acid type)
- Man2b1 (mannosidase 2, alpha B1)
- Manba (mannosidase, beta A, lysosomal)
- Mmut (methylmalonyl-Coenzyme A mutase)
- Mst1 (macrophage stimulating 1 (hepatocyte growth factor-like))
- Psap (prosaposin)
- Naglu (alpha-N-acetylglucosaminidase (Sanfilippo disease IIIB))
- Ncoa6 (nuclear receptor coactivator 6)
- Ncor1 (nuclear receptor co-repressor 1)
- Nos1 (nitric oxide synthase 1, neuronal)
- Nos3 (nitric oxide synthase 3, endothelial cell)
- Npc1 (NPC intracellular cholesterol transporter 1)
- Nr1h4 (nuclear receptor subfamily 1, group H, member 4)
- Pemt (phosphatidylethanolamine N-methyltransferase)
- Phip (pleckstrin homology domain interacting protein)
- Ppara (peroxisome proliferator activated receptor alpha)
- Pparg (peroxisome proliferator activated receptor gamma)
- Raf1 (Raf1 proto-oncogene, serine/threonine kinase)
- Rb1 (RB transcriptional corepressor 1)
- Rb1cc1 (RB1-inducible coiled-coil 1)
- Rela (Rela proto-oncogene, NFKB subunit)
- Rgn (regucalcin)
- Rps6 (ribosomal protein S6)
- Rtn4rl1 (reticulon 4 receptor-like 1)
- Sik3 (SIK family kinase 3)
- Sirt7 (sirtuin 7)
- Skp2 (S-phase kinase-associated protein 2)
- Slc13a5 (solute carrier family 13 (sodium-dependent citrate transporter), member 5)
- Slc22a5 (solute carrier family 22 (organic cation transporter), member 5)
- Slc27a5 (solute carrier family 27 (fatty acid transporter), member 5)
- Sod2 (superoxide dismutase 2, mitochondrial)
- Tab2 (TGF-beta activated kinase 1/MAP3K7 binding protein 2)
- Them4 (thioesterase superfamily member 4)
- Tk2 (thymidine kinase 2, mitochondrial)
- Tlr2 (toll-like receptor 2)
- Tlr4 (toll-like receptor 4)
- Twist2 (twist basic helix-loop-helix transcription factor 2)
- Vti1b (vesicle transport through interaction with t-SNAREs 1B)
- Wasf1 (WASP family, member 1)
